# Plastid thylakoid

Organism: Homo sapiens
Source: Enrichr library Jensen COMPARTMENTS
Set type: proteins located in a subcellular compartment
Resource: http://compartments.jensenlab.org/

Genes (94):
- MICU1 (mitochondrial calcium uptake 1)
- TRNT1 (tRNA nucleotidyl transferase 1)
- CTDP1 (CTD phosphatase 1)
- SLC16A8 (solute carrier family 16 member 8)
- SRI (sorcin)
- ATP11A (ATPase phospholipid transporting 11A)
- HSPD1 (heat shock protein family D (Hsp60) member 1)
- ACKR5 (atypical chemokine receptor 5)
- TGM1 (transglutaminase 1)
- SPX (spexin hormone)
- RNH1 (ribonuclease/angiogenin inhibitor 1)
- PRDM10 (PR/SET domain 10)
- CDSN (corneodesmosin)
- PRDX5 (peroxiredoxin 5)
- ETHE1 (ETHE1 persulfide dioxygenase)
- FES (FES proto-oncogene, tyrosine kinase)
- R3HCC1L (R3H domain and coiled-coil containing 1 like)
- YJU2B (YJU2 splicing factor homolog B)
- BMPR2 (bone morphogenetic protein receptor type 2)
- PHLDA2 (pleckstrin homology like domain family A member 2)
- CACNB3 (calcium voltage-gated channel auxiliary subunit beta 3)
- TGM2 (transglutaminase 2)
- NFYA (nuclear transcription factor Y subunit alpha)
- TRIT1 (tRNA isopentenyltransferase 1)
- TXK (TXK tyrosine kinase)
- SKIC2 (SKI2 subunit of superkiller complex)
- WDTC1 (WD and tetratricopeptide repeats 1)
- MT-TM (mitochondrially encoded tRNA methionine)
- NINL (ninein like)
- RPS2 (ribosomal protein S2)
- CYP24A1 (cytochrome P450 family 24 subfamily A member 1)
- SAMHD1 (SAM and HD domain containing deoxynucleoside triphosphate triphosphohydrolase 1)
- TGM3 (transglutaminase 3)
- CGA (glycoprotein hormones, alpha polypeptide)
- TYRP1 (tyrosinase related protein 1)
- AKR1C3 (aldo-keto reductase family 1 member C3)
- SCX (scleraxis bHLH transcription factor)
- NFYB (nuclear transcription factor Y subunit beta)
- SLC45A2 (solute carrier family 45 member 2)
- YME1L1 (YME1 like 1 ATPase)
- IL2RG (interleukin 2 receptor subunit gamma)
- EFS (embryonal Fyn-associated substrate)
- COL2A1 (collagen type II alpha 1 chain)
- GPR152 (G protein-coupled receptor 152)
- PSEN1 (presenilin 1)
- TERC (telomerase RNA component)
- UQCRFS1 (ubiquinol-cytochrome c reductase, Rieske iron-sulfur polypeptide 1)
- CHRDL2 (chordin like 2)
- TGM4 (transglutaminase 4)
- RPS18 (ribosomal protein S18)
- MT-CYB (mitochondrially encoded cytochrome b)
- NFYC (nuclear transcription factor Y subunit gamma)
- LHB (luteinizing hormone subunit beta)
- HOXC6 (homeobox C6)
- DECR1 (2,4-dienoyl-CoA reductase 1)
- FKBP2 (FKBP prolyl isomerase 2)
- ADAMTS2 (ADAM metallopeptidase with thrombospondin type 1 motif 2)
- ATPAF1 (ATP synthase mitochondrial F1 complex assembly factor 1)
- OVGP1 (oviductal glycoprotein 1)
- TRARG1 (trafficking regulator of GLUT4 (SLC2A4) 1 (gene/pseudogene))
- CACNB4 (calcium voltage-gated channel auxiliary subunit beta 4)
- PIF1 (PIF1 5'-to-3' DNA helicase)
- ATP5PF (ATP synthase peripheral stalk subunit F6)
- CPLX1 (complexin 1)
- PTS (6-pyruvoyltetrahydropterin synthase)
- AIP (AHR interacting HSP90 co-chaperone)
- SLC39A2 (solute carrier family 39 member 2)
- VPS72 (vacuolar protein sorting 72 homolog)
- DRAP1 (DR1 associated protein 1)
- CA1 (carbonic anhydrase 1)
- SLC27A1 (solute carrier family 27 member 1)
- CYP26A1 (cytochrome P450 family 26 subfamily A member 1)
- ARPP21 (cAMP regulated phosphoprotein 21)
- ATP5F1E (ATP synthase F1 subunit epsilon)
- BFSP2 (beaded filament structural protein 2)
- PGAP3 (post-GPI attachment to proteins phospholipase 3)
- MGAM (maltase-glucoamylase)
- CFI (complement factor I)
- CFAP410 (cilia and flagella associated protein 410)
- OXA1L (OXA1L mitochondrial inner membrane insertase)
- KRT23 (keratin 23)
- ME3 (malic enzyme 3)
- NAB1 (NGFI-A binding protein 1)
- CAVIN2 (caveolae associated protein 2)
- CYB561 (cytochrome b561)
- SLC39A1 (solute carrier family 39 member 1)
- CARS1 (cysteinyl-tRNA synthetase 1)
- MT-TV (mitochondrially encoded tRNA valine)
- WDFY2 (WD repeat and FYVE domain containing 2)
- ATP5IF1 (ATP synthase inhibitory factor subunit 1)
- VCP (valosin containing protein)
- FAAH (fatty acid amide hydrolase)
- LMOD1 (leiomodin 1)
- PDCL3 (phosducin like 3)
